Set: decreased circulating cholesterol level
Species: Mus musculus (genes given as human orthologs)
Database: Harmonizome dataset MPO Gene-Phenotype Associations
Link: http://www.informatics.jax.org/searches/Phat.cgi?id=MP:0005179
Set type: phenotype
Association: gene-phenotype associations from phenotyping studies of knockout mice
Measurement: association by various assays depending on phenotype

Genes (166):
ABCA1, ABCA7, ABCB4, ABCC6, ABCG5, ABCG8, ACADS, ACOT11, ACTB, ADGRF5, ADIPOR2, ADORA2B, AEBP1, AHCYL1, AKAP9, ANGPTL3, ANGPTL4, APOA1, APOA2, APOA4, APOB, APOBEC1, APOC3, APOE, APOM,
BAG3, BHMT, BTK, CAT, CBX6, CDH23, CES1, CHD7, CLPS, CRHR2, CXCL14, CYP8B1, DBN1, DHCR24, DHRS2, DIO1, DLG2, DLL1, DUSP1, ELMOD1, ELOVL6, FABP2, FABP6, FAM117B, FGL1,
FOXA1, FOXO1, G6PC3, GATM, GHR, GHRHR, GNAS, GPAM, GPIHBP1, GUSB, HIF1AN, HNF4A, HPN, HSD11B1, HTR2C, IL10, IL1RN, INPPL1, IRS1, JAK1, KCNE3, KISS1R, KIT, KLB, KMT5B,
KPNA1, LCAT, LCH, LDLR, LIPA, LPIN1, LPL, MALRD1, MARK2, MARK4, MBTPS1, MCF2L, MGAT4B, MIA2, MIER1, MIR122, MLXIPL, MOGAT2, MSTN, MTA1, MTTP, MYO6, MYO7A, MYSM1, NCOA3,
NDST3, NPC1L1, NR0B2, NR2C2, NR5A2, NSUN2, OED, OSTM1, P2RY13, PABPC4, PARVB, PCMT1, PCSK9, PDE10A, PEMT, PEX2, PHYH, PIK3CB, PITPNM1, PITX3, PLA2G12B, PLTP, PLVAP, PNLIP, PNPLA2,
PON2, POR, PPARD, PPARG, PPARGC1B, PRKAB1, PRKAR2B, PRKCI, RAPGEF3, RETREG3, RNF10, RORA, SAMD4A, SAR1B, SEC14L2, SEC16B, SEC24A, SERPINE1, SERTAD2, SETD1A, SIK3, SLC16A2, SLC27A5, SLC51A, SOAT2,
SREBF1, STARD10, STARD4, SYT1, TBC1D10A, TLR2, TMC6, TNFSF4, TRPC3, UBE3B, UMOD, USH1C, UTS2, VANGL2, WWOX, XPNPEP1
